# Allergic encephalomyelitis

Organism: Homo sapiens
Source: Enrichr library Rare Diseases GeneRIF Gene Lists
Set type: genes associated with a disease
Resource: https://www.ncbi.nlm.nih.gov/gene/about-generif

Genes (317):
VDR, TBK1, KCNK2, F12, CSF2RA, CNR1, LEP, ADAM10, IL12A, IL33, TNFRSF1A, MOG, PRSS16, TNFRSF1B, TRAF3IP2, CCR8, ABCG2, NQO1, IL12B, TLR2, CD226, IKBKB, NTRK2, TNFSF12, IL2,
TNFRSF6B, MMP28, LRP1, LGALS3, MAPKAPK2, MCAM, CRP, NR1H3, CASP1, MYLIP, SEMA4A, RORC, CD40LG, CTLA4, ITGA1, IFNG, PHB1, DLK1, MIR155, SHH, SYVN1, PTGS2, MMP9, TNFSF10, SH2D2A,
TRAF3, NRP1, LGALS1, ITGA4, SPARC, MAPT, IL16, NEK7, CCR2, CCL4, CCL11, GPR183, ITGB3, RPS6KB1, TMEM176B, MBP, CBLB, IL6, PPARG, IL17C, IL7R, ID2, NOS2, MIR142, CCL13,
CLDN3, HLA-A, HRH4, TLR9, NFKB1, ATG5, FOXA1, CD8B, ROCK1, S100A9, HRH1, EFNB2, IL12RB1, ADRA2B, FOXP3, GAS5, SRXN1, NOTCH1, MIR26A1, ALCAM, TRA, SNCA, ESR2, CD4, CD44,
NPBWR1, RTN4R, SLAMF6, ICOSLG, CXCR4, KLK6, IL21, MALT1, STK17B, NDRG1, PARP1, CALB2, KCNB1, NTN1, ITGAV, HMGB1, FASLG, MIR326, SELPLG, NGF, ACTN1, CNR2, CD200, MTOR, IL17A,
CXCL10, GC, TCF7, IL27RA, CD24, IL4R, AIRE, TMEM176A, EFNB1, VTCN1, BAG6, CTNNB1, ELAVL1, CSPG4, ABCB1, SMAD7, LGALS9, L1CAM, TREM2, HSPE1, HLA-DRB1, CERS6, HLA-DQB1, CCL3, WWTR1,
S100A4, CD163, CSNK2A1, HGF, SPRY4, AGT, CDKL2, DCT, AQP4, C1QTNF6, CCR4, NLRP3, CCL8, BDKRB1, C5, CLDN11, APOE, PLP1, SCN5A, ACE, CRYAB, IRF1, F2RL1, CSF2, KCNK9,
AMACR, FAS, ACKR3, CD86, IL1RAP, HLA-DRB5, IL15, HAVCR2, CFLAR, PTX3, MST1R, PARK7, CCL7, ICAM1, CCL2, CD1D, RGMA, EGR1, CALR, ATP2B2, PVALB, ROCK2, IFNA1, GRK2, MIR223,
MS4A1, KCNA4, MIR17HG, TGFB1, DUSP15, CLU, CD28, CD47, STAT3, PPARA, TWIST1, TRPV1, RAC1, TBX21, MAP2K2, DAB2, EOMES, SPAG16, NINJ1, TLR3, GLRX2, LIFR, AHSG, CNTN2, SPP1,
TIAM1, C3, FADD, IL1B, OCLN, KLRK1, PDP2, S1PR2, S1PR1, TRAF4, MET, IL6R, PPARD, STAT6, HPSE, MYD88, TLR7, IL5, CD6, CCL20, IL10, MAP4K3, LCP2, CD40, CD8A,
MIR15B, ITGB2, PRNP, BTN2A2, CD200R1, CCL1, TAB1, CCL22, IL21R, VEGFA, IL27, CCR6, HMOX2, CLN5, CD80, IFIH1, SERPINA1, IRF3, IL7, MIR146A, CD74, MIF, IL23A, KCNA3, CD5,
TGM2, MIR29A, CHGA, INPP4B, CCL21, TRPM4, CCL17, HPX, PTPRZ1, SLC7A11, IFNB1, PLAT, LGALS8, IL17F, NFASC, RFX1, FABP7, HMOX1, LTBR, NAMPT, IL5RA, TNFSF13B, DDT, SPAM1, APOA1,
KCNK3, SORT1, ECM1, CD274, NCOA3, PRMT5, ANKRD55, CFH, LIF, TNFRSF4, IL22RA2, MIR125A, PDCD1, MAPK14, TNF, BSG, AGER
